phosphatidylinositol dephosphorylation
Homo sapiens, Gene Ontology annotations

The process of removing one or more phosphate groups from a phosphatidylinositol.

Identifier: GO:0046856
Synonyms: phosphoinositide dephosphorylation
Parent terms: is a phosphatidylinositol metabolic process; is a phospholipid dephosphorylation
Aspect: biological process
Evidence codes: IBA biological aspect of ancestor; IDA direct assay; IEA electronic annotation; IMP mutant phenotype; ISS sequence or structural similarity

Genes annotated directly (19):
- MTMR9 (myotubularin related protein 9): involved in, IBA
- FIG4 (FIG4 phosphoinositide 5-phosphatase): involved in, IEA; IBA
- MTMR1 (myotubularin related protein 1): involved in, IDA PMID:11733541; IDA PMID:27018598; IEA; IBA
- PTEN (phosphatase and tensin homolog): involved in, IMP PMID:21828076; IDA PMID:9811831; IEA
- PIP4P1 (phosphatidylinositol-4,5-bisphosphate 4-phosphatase 1): involved in, IDA PMID:16365287; IEA; IBA
- SACM1L (SAC1 like phosphatidylinositide phosphatase): involved in, IDA PMID:24209621; IBA
- MTMR7 (myotubularin related protein 7): involved in, IEA; IBA
- MTMR8 (myotubularin related protein 8): involved in, IDA PMID:22647598; IBA
- MTMR3 (myotubularin related protein 3): involved in, IDA PMID:10900271; IDA PMID:11676921; IBA; IEA
- INPP5B (inositol polyphosphate-5-phosphatase B): involved in, IDA PMID:7721860; IEA
- MTM1 (myotubularin 1): involved in, IDA PMID:10900271; IDA PMID:12646134; IBA; IEA
- PIP4P2 (phosphatidylinositol-4,5-bisphosphate 4-phosphatase 2): involved in, IDA PMID:16365287; IEA; IBA
- MTMR2 (myotubularin related protein 2): involved in, IDA PMID:12668758; IBA; IEA
- SYNJ1 (synaptojanin 1): involved in, IDA PMID:18093523; IMP PMID:18591654; IEA; ISS
- INPP5K (inositol polyphosphate-5-phosphatase K): acts upstream of or within, IDA PMID:12536145 | involved in, IDA PMID:12556481; IEA
- MTMR6 (myotubularin related protein 6): involved in, IDA PMID:22647598; IBA
- MTMR4 (myotubularin related protein 4): involved in, IDA PMID:16787938; IMP PMID:20736309; IMP PMID:29962048; IMP PMID:31543504; 2 more
- INPP5E (inositol polyphosphate-5-phosphatase E): involved in, IEA; IBA
- INPP5F (inositol polyphosphate-5-phosphatase F): involved in, IDA PMID:11274189; IDA PMID:25869669; IBA; IEA

Genes annotated directly: involved in, IEA (11):
OCRL, INPPL1, BPNT2, INPP5J, INPP5D, IMPA1, IMPA2, SYNJ2, INPP1, INPP5A, BPNT1
